Phenotype: normal protein polyubiquitination during cellular response to UV
Species: Schizosaccharomyces pombe
Database: PomBase single-locus phenotype annotations
Description: A cellular process phenotype observed in the vegetative growth phase of the life cycle in which the polyubiquitination of one or more specific proteins, or of specific protein sites, is normal (i.e. indistinguishable from wild type) when the cell is exposed to ultraviolet light.
Identifier: FYPO:0005196
Synonyms: normal protein polyubiquitination during cellular response to ultraviolet light; normal protein polyubiquitination during cellular response to UV during vegetative growth; normal protein polyubiquitylation during cellular response to UV
Parent terms: is a normal protein ubiquitination during vegetative growth

Genes whose perturbation gives this phenotype (1):
- cdt1 (DNA replication licensing factor Cdt1): cdt1-PIP28delta (amino_acid_deletion_and_mutation, Not assayed or wild type, Western blot assay) PMID:21493688; cdt1-PIP28A+4 (amino_acid_mutation, Not assayed or wild type, Western blot assay) PMID:21493688; cdt1-PIP28A5 (amino_acid_mutation, Not assayed or wild type, Western blot assay) PMID:21493688; 3 more
